Organism: Mus musculus
Source: miEAA, miRPathDB GO Biological process mature

microRNAs (5):
- mmu-miR-1946b
- mmu-miR-3080-3p
- mmu-miR-3092-3p
- mmu-miR-511-5p
- mmu-miR-532-5p

microRNA set: negative regulation of mRNA catabolic process
